Organism: Mus musculus
Source: MSigDB 2026.2.Mm, Mammalian Phenotype Ontology

Members (15):
Ptpn2 Cant1 Itln1 Col1a1 Egr2 Notch2 Asap1 Phex Runx3 Lrp5 Col12a1 Il6st P2rx7 Irak3 Igfals

Gene list: MP_DECREASED_DIAMETER_OF_FEMUR
reduced width of the cross-sectional distance that extends from one lateral edge of the femur, through its center and to the opposite lateral edge
Exact source: MP:0008152
